Organism: Caenorhabditis elegans
Source: Alliance of Genome Resources disease annotations
Evidence codes: IEA electronic annotation

Associated genes (1):
- pigs-1 (GPI transamidase component PIG-S): implicated via orthology, IEA based on PIGS (Hsa)

Disease: developmental and epileptic encephalopathy 95
A developmental and epileptic encephalopathy characterized by severely impaired global development, hypotonia, weakness, ataxia, coarse facial features, and intractable seizures that has material basis in homozygous or compound heterozygous mutation in the PIGS gene on chromosome 17q11.
Identifier: DOID:0070382
Synonyms: DEE95; early infantile epileptic encephalopathy 95; glycosylphosphatidylinositol biosynthesis defect 18; GPIBD18; GPI biosynthesis defect-18; PIGS-RELATED CONDITION
Parent terms: is a autosomal recessive disease; is a developmental and epileptic encephalopathy; is a Glycosylphosphatidylinositol Deficiency
